Positive Regulation of Mitophagy (GO:1901526)
Homo sapiens, Enrichr library GO Biological Process 2026

Set type: genes annotated to a Gene Ontology biological process
Resource: http://www.geneontology.org/

Genes (20):
- AMBRA1 (autophagy and beclin 1 regulator 1)
- ATP5IF1 (ATP synthase inhibitory factor subunit 1)
- CERS1 (ceramide synthase 1)
- DELE1 (DAP3 binding cell death enhancer 1)
- EIF2AK1 (eukaryotic translation initiation factor 2 alpha kinase 1)
- FBXO7 (F-box protein 7)
- HK2 (hexokinase 2)
- HTT (huntingtin)
- HUWE1 (HECT, UBA and WWE domain containing E3 ubiquitin protein ligase 1)
- IRGM (immunity related GTPase M)
- NOD2 (nucleotide binding oligomerization domain containing 2)
- PINK1 (PTEN induced kinase 1)
- PRKN (parkin RBR E3 ubiquitin protein ligase)
- SLC25A4 (solute carrier family 25 member 4)
- SLC25A5 (solute carrier family 25 member 5)
- STUB1 (STIP1 homology and U-box containing protein 1)
- TOMM7 (translocase of outer mitochondrial membrane 7)
- UBE2A (ubiquitin conjugating enzyme E2 A)
- VDAC1 (voltage dependent anion channel 1)
- VPS13D (vacuolar protein sorting 13 homolog D)
